Phenotype: Visually-induced seizure
Species: Homo sapiens
Database: Human Phenotype Ontology gene annotations
Description: Seizures evoked by visual stimuli. This includes clinical seizures induced by strobe lighting, television and other screens, flickering environmental lighting and self-induction by causing a strobe effect.
Identifier: HP:0020216
Synonyms: Photosensitive seizure
Parent terms: is a Reflex seizure
Child terms with annotated genes: Photosensitive myoclonic seizure (8); Photosensitive tonic-clonic seizure (19)

Genes with this phenotype in their diseases (3):
- CHD2 (chromodomain helicase DNA binding protein 2): developmental and epileptic encephalopathy 94 (OMIM:615369, 3/6)
- CPA6 (carboxypeptidase A6): familial temporal lobe epilepsy 5 (OMIM:614417, 1/4)
- SCN1A (sodium voltage-gated channel alpha subunit 1): developmental and epileptic encephalopathy, 6A (OMIM:607208)

Further genes annotated to more specific terms (19):
SLC9A6, CLCN2, KCTD7, GABRG2, GABRA1, CPLX1, GABRD, CACNB4, PCDH19, KCNQ3, SCN2A, EFHC1, TBC1D24, JRK, MED16, SCN1B, SCN8A, SCN9A, CILK1
